GO term: double-stranded RNA adenosine deaminase activity
Species: Rattus norvegicus
Database: Gene Ontology annotations
Description: Catalysis of the reaction: adenosine + H2O = inosine + NH4+, in a double-stranded RNA molecule.
Identifier: GO:0003726
Parent terms: is a deaminase activity
Aspect: molecular function
Evidence codes: IBA biological aspect of ancestor; IDA direct assay; IEA electronic annotation; ISO sequence orthology; ISS sequence or structural similarity

Genes annotated directly (5):
- Adar (adenosine deaminase, RNA-specific): enables, IEA; IBA; ISO
- Adarb1 (adenosine deaminase, RNA-specific, B1): enables, IDA PMID:14660658; IDA PMID:8559253; IEA; IBA; 2 more
- Adad1 (adenosine deaminase domain containing 1): enables, IBA
- Adad2 (adenosine deaminase domain containing 2): enables, IBA
- Zbp1 (Z-DNA binding protein 1): enables, IEA

Shown not to apply (1):
- Adarb2 (adenosine deaminase RNA specific B2): enables, IDA PMID:8943218; ISS; ISO
